Organism: Homo sapiens
Source: GTRD 20.06 (part 4 of 12)
Method: at least one ChIP-seq meta-cluster of the factor in the promoter, -1000 to +100 bp from the transcription start site

Bound genes, continued:
ENSG00000258748, AC080013.5, ENSG00000279757, AC243571.2, PZP, NHEJ1, GHITM, ENSG00000183514, MIR194-2HG, ENSG00000225675, TBCK, ACYP2, HNF4A-AS1, FBXL19-AS1, DUS2, ENSG00000230673, ENSG00000258981, LINC00254, ATAD5, ZNF384, FDFT1, PTPRR, PCDHB5, ENSG00000265168, ENSG00000236814,
TRMT2A, ENSG00000249453, WTAP, MIR6777, ENSG00000231188, ENSG00000220347, LINC02851, SLC18A2-AS1, AC025271.4, AKAP10, LINC01716, TARS3, TMIE, MYO1B, SCG3, UCHL1-DT, TDP1, MRPS22, AL162231.2, TPMT, INPP5B, LOC124900256, NEUROD6, LINC-PINT, EDA2R,
SEC16A, SPIRE2, ABCC9, C13orf46, ALOX12P2, RNF123, LINC00536, MAP1S, NKILA, SENP2, AC079779.1, SNX20, PRELID3A, OCA2, ENSG00000239523, PKIA, TEF, TMEM54, CHD1L, ENSG00000223725, H3C7, ZNF582, ZW10, ARHGAP22, IGHD6-13,
ENSG00000257520, CAV2, ENSG00000254789, LINC01429, WWC3, CCDC61, ENSG00000270533, ENSG00000272269, LOC105370670, IQCN, CC2D1B, CRY1, KRTAP17-1, ENSG00000213368, FAM107B, ZNF573, PPP2R1A, ENSG00000232603, KDELR3, STX1A, LOC100420572, MIR4520-2, LOC105369167, CHN1, HSPB7,
ENSG00000243679, AL353803.5, FLYWCH2, PCDHB16, SKA1, LINC00853, AGTPBP1, EPN1, ZNF3, PLAC8, ENSG00000251131, AP001372.1, SLC9A5, RNF138P2, AC016700.3, AC027801.3, ZNF711, KCNS3, LINC02744, RN7SKP94, RNU7-157P, AC105105.2, CHCHD6, UCN, YTHDF3P1,
SULT1D1P2, MTERF3, CMAS, ALOXE3, ENSG00000233836, SLC39A13, HSP90B2P, RIN3, ENSG00000228380, RELL1, FGF18, RXFP3, ENSG00000253677, CERCAM, AGER, TVP23A, ACOX2, NKAIN3, AC108025.1, MUC5B, IGHVIII-5-1, TMEM114, ABHD17B, ACTL6A, ADAMTS16-DT,
ENSG00000232917, RTN4RL2, TMEM131L, LOC100506274, DKKL1, SNORD93, BRINP1, FAM66C, SIX6, SLC12A1, RNU6-418P, FPGS, SOX30, ALKAL2, AC008764.7, ARHGAP29, TMEM42, AL022328.1, CRTC1, RNA5SP377, ENSG00000250613, ENSG00000231547, TAL1, MDH1, ARHGEF10L,
BCL2L10, CEP57, ENSG00000283549, PANK4, CXorf49C, ENOX1, NELFA, ENSG00000223488, MPC2, FAHD2A, AL353803.4, REEP2, LRRC8C-DT, AC093152.1, LYL1, RPS27AP8, NAA30, ACER3, ZFTA, ENSG00000277502, BCS1L, ZNF277, LOC100419654, DBIL5P, BMS1P15,
AC006483.2, ENSG00000279259, GYS1, RRP7A, ENSG00000224476, ENSG00000269837, ADGRB3, LINC01717, BIK, ADARB2, ENSG00000255533, LOC101927551, LOC124904153, ATG101, SEPTIN11, SSNA1, ANOS1, AC093752.3, VPS37A, HYOU1, PLEKHG2, EPB41L4A-DT, AL357314.1, GCLM, ENSG00000234062,
ALDH5A1, RN7SL183P, ENSG00000233928, ENSG00000214593, BICDL1, LINC02944, CYP2W1, TOP2A, OR7A19P, TMX1, LINC01414, TVP23C, MRPL37, ENSG00000237158, DCHS2, RNU6-717P, ENSG00000253178, AC100791.2, AC130324.2, ENSG00000266473, AC012339.1, MT-TS2, ENSG00000266824, MRC2, LEKR1,
LOC105372969, RPL7AP9, STXBP3, AC016586.1, AC018521.4, AC011396.1, ENSG00000224911, LOC119746555, TRBV27, ENSG00000226301, CDH9, STAB1, ENSG00000283366, ENSG00000256081, DGUOK, CRLS1, SBF1P2, ENSG00000260430, AP000808.1, AC092755.1, ZNF616, AC092468.1, ENSG00000225770, COXFA4, RFX1,
TMEM132B, H3P9, ZNF229, ENSG00000187870, TCF4-AS1, HTR3B, KGD4, RNA5SP84, AL512288.1, ENSG00000254917, AC007991.3, AL109610.1, ELN, RNA5S17, ENSG00000278045, LINC00665, DOCK5, VEGFB, RPL13AP11, ENSG00000268364, GLIS3, IGHD2-8, APBB1IP, GIMAP2, ENSG00000248909,
R3HCC1L, ENSG00000275929, MEAK7, C1orf185, LRRC77P, PI4KA, ENSG00000182912, AC011461.1, THAP10, TRPM2, NAV3, LOC100131496, AC006960.3, MIR140, ZNF239, SLCO5A1, SALL4P3, MIR7155, NQO1-AS1, NEDD4L, TRAPPC5, JAKMIP3, ARFIP2, REXO5, POLR2M,
AC244034.2, SMG1P3, KCTD13, CDKN2B, FAM174A-DT, ENSG00000230398, AP003559.1, CFAP52, SURF2, ENSG00000140650, PINLYP, CIART, BLOC1S6, PARL, AL121820.2, ENSG00000228702, MIR6829, GOLGA5, MAP1LC3A, DDX50, SDF2L1, ENSG00000234571, RPS25, RBPMS-AS1, ZKSCAN1,
RPL9P28, RNF150, MYCBPAP, RNA5SP386, EMC3, SRFBP1, RASSF8-AS1, TRAJ3, GNB1-DT, LSP1P4, SMOC1, KRT18P66, IMPA2, ENSG00000269590, AC091820.2, DTX3L, LINC02172, ZFX, ENSG00000273015, MALT1, LARP4, RPS24, AL355297.3, NECTIN4, RPL23AP21,
MFSD2B, CHUK, PPIL6, REEP4, AC010329.1, ENSG00000278872, SEC62, MIB2, PIF1, ENSG00000267278, FTH1P29, ENSG00000276496, ENSG00000224497, IRAK4, HSPA8, BMP4, ENSG00000219891, RNF222, ENSG00000237154, TUT1, RN7SL735P, SGF29, RFC3, IGLV3-32, ENSG00000275206,
ENSG00000265099, SLC25A13, AP000553.2, LINC02244, AC027644.3, AGAP1, HECTD2, KIF25, ZNF561-AS1, LINC01010, INHBE, ENSG00000279015, TAT-AS1, AARSD1, ENSG00000260338, MTND3P1, PPM1K-DT, RNY3P13, PSMG3P2, ZNF706, REP15, DKK3, ATP10D, SMIM14-DT, MTCH1,
SNORD27, DENND1B, UNC5A, HOOK2, WWTR1, ZBTB48, CLUL1, ENSG00000188314, VWC2L, ENSG00000250344, MAMDC2-AS1, ENSG00000283065, ZBTB7C, ARPC4, RAB25, LINC01020, TUBGCP5, FOXA1, GPR139, ENSG00000213104, MTIF2, ASPA, RIPOR1, JAKMIP1, RNU6-1201P,
CATIP, HDAC1, LOC100129949, NCOA5, COL16A1, AHSA1, PDZD8, IPO13, ENSG00000261054, DYM, STARD10, LMF1, LOC101929372, FBXO33, ADGRG3, AC007349.2, DPM3, AC093458.1, MIR616, ENSG00000258507, MIR4466, DYSF, AC138466.3, AC124067.2, PKDCC,
FSTL3, PGAP1, IFT70B, ARID5B, AL359382.1, LOC93429, ARF4, TBL1XR1, PCIF1, ENSG00000235647, APOE, RPS2P28, RNF10, TTC9-DT, ADGRA3, PGPEP1L, ENSG00000232896, ZNF333, CERS6, MIR212, RFWD3, ENSG00000271576, RBM15-AS1, RYR3, B4GALT5,
ENSG00000279530, ANKRD36B, ENSG00000253618, PPM1D, ENSG00000241946, ENSG00000225173, LMNB1-DT, ENSG00000271232, ENSG00000228201, UTP6, MS4A7, ATMIN, FZD9, GLTC1, AC009229.1, HYKK, NFATC4, SLC26A5, HCFC1-AS1, GMPPA, FAM3B, PPEF1, ENSG00000253100, H3C12, MRM1,
ARC, THADA, CLDN7, TRBV11-2, SLC13A5, IGHV1-2, ENSG00000225216, LOC124900277, MCOLN3, SNRPA, SFTPC, GIMAP5, ENSG00000254027, LINC00494, PSME3, SCAT1, GFPT2, DHX35, AC023051.1, MIR3934, ATG9B, AC009127.1, AL645608.2, PRR14L, AC015819.2,
IRAG1, AL353732.1, ENSG00000249490, AC009229.2, AC009570.1, FASTK, DICER1-AS1, MRPL48, TMEM218, FER1L5, PPP1R37, FNDC10, ARSK, MITD1, DENND5B-AS1, PVALB, ENSG00000224172, AC007552.2, DEFA11P, ENSG00000197536, ENSG00000255563, IRF2, ENSG00000283273, NASP, NHLRC1,
ENSG00000250048, HOXB5, MTDHP3, LOC124900423, AC245014.3, ENSG00000267662, SPMIP7, AC008026.3, ENSG00000276141, LRRC31, ENSG00000236380, LINGO1-AS2, ENSG00000243280, ENSG00000237821, ENSG00000257488, ENSG00000259088, L3MBTL2, CCDC9B, ENSG00000258399, FRMD1, TMEM132E, WWC2, IRAG2, PHF6, INSIG1-DT,
NANP, ITGA2, ENSG00000227776, RNU6-1212P, DUSP10, ENSG00000231005, LINC01944, GRM2, AL160290.1, LOC124900449, ZNF319, LOC105371062, ENSG00000250770, OXCT2, HPS3, RNU6-601P, BRD9P1, TMEM132D, AL138955.1, MIR4536-1, LINC01755, PTH2R, LINC01448, NCKAP1L, ENSG00000275811,
ENSG00000223749, AC145124.1, ENSG00000213279, UPF1, KLRG1, ENSG00000233673, SPAG9, GPBAR1, LOC646071, SPATS1, ENSG00000232024, RBM14, THAP12, LOC100420930, TMEM248P1, ANKRD13B, FOXP2, ENSG00000258592, ENSG00000248320, INTS6, RNA5SP230, VEGFA, GOT1, RAD54L, AC000068.2,
ENSG00000271338, LINC02831, ANKRD17-DT, TRMT112P8, LOC124905119, RNU7-63P, KLHL42, ENSG00000238166, ENSG00000273299, ARHGEF37, SCMH1, AC009041.3, ENSG00000235043, ZNF518A, ENSG00000256420, RTL10, RALGAPB, LVRN, CUX2, ENSG00000248281, SNRNP35, ENSG00000186743, CARMIL2, ETFBKMT, LOC124902940,
MKRN7P, ENSG00000158747, ENSG00000258793, CENPA, RNU6-1196P, MIR7854, ELMOD3, EPS8, ENSG00000224829, CBLN3, AC008056.1, CDX2, ZNF710, LOC100128052, AL109659.2, ENSG00000257139, PTRH1, MIR1343, ENSG00000228958, AC010196.1, ENSG00000269139, ENSG00000278077, ENSG00000213060, RN7SL738P, PDIA3,
RNY4P3, INSYN2B, TPCN2, AC005261.2, ENSG00000283467, NUP62, RPS17, TSPAN7, ECHDC1, LINC02348, FMN2, KCNJ2, ENSG00000280893, MYL9, RIOK2, NLK, CCNG2, JPH1, ENSG00000254455, ENSG00000198454, ZYG11A, RPS8P8, ENSG00000228550, NBPF9, SHANK1,
ENSG00000229744, DDX47, LOC100287808, ENSG00000226981, ZNF256, CYP2C23P, ENSG00000259725, FRMD4A, ENSG00000279877, MIR3943, AC009133.4, MED12, TM2D1, RCC2P4, BHLHA15, AC092634.4, LINC00517, EMP2, ENSG00000270850, ENSG00000258120, MSTO1, SIM1, ENSG00000259099, CES4A, RNU1-5P,
UNC50, TNFSF9, PILRB, ZNF699, ENSG00000260927, METTL21EP, SYMPK, SCN8A, ENSG00000233438, AL390195.1, RSRC2, ENSG00000273444, DSC3, LINC02980, RNU6-16P, GPR4, PDE1B, NEURL1, PUF60, ENSG00000237861, C8G, ENSG00000213987, ENSG00000233747, ENSG00000187103, ENSG00000277766,
GNAI1, PDCD2P1, ENSG00000272455, CAPG, SMG1P5, ENSG00000221031, PLA2G3, AC093010.2, AZGP1P1, AC245100.1, NDUFA13, INTS6L, ATXN2-AS, LINC02236, ENSG00000232073, EEF1A1P26, PGM5P2, MUSK, AL121895.2, ACAA1, EIF2B5, FOXO3, AC018690.1, MIX23, NME8,
TPH1, KLHL18, ENSG00000236355, SMPD4P1, ATP8B1, ENSG00000281126, LPP-AS2, PHF20, UHRF1, ENSG00000237978, PSMG3, CCER1, NOMO2, LOC100288172, RNU7-170P, SAMTOR, AC010163.1, TMEM187, LGALS1, TRPC6P5, AC005479.1, RPS27A, BHMT2, HS3ST4, GPC2,
ENSG00000244619, RNASE11, ENSG00000259505, ENSG00000269921, ENSG00000227513, ENSG00000255819, MIR760, LINC03050, ENSG00000273596, C20orf204, LINC01124, PRKD2, ENSG00000188459, SCTR, CDH6, SLC45A2, EXOSC5, KIN, ENSG00000223745, ENSG00000272661, F12, ENSG00000163156, TCAM1P, NHSL2, RNU6ATAC11P,
PSCA, EME2, MIPEPP3, ANAPC5, USP51, CXorf58, NOXA1, ENSG00000260036, UBQLN1-AS1, EIF2S3, COA5, ADAM7, SYTL1, AKR1C3, ZNRF3-AS1, ENSG00000262271, SPATA22, RAB18, COQ9, USP54, LAMTOR4, AQP5-AS1, MRPL27, KIAA1191P2, ENSG00000251203,
ZNF461, WDR77, POLDIP2, KLK4, LCE3B, CIMIP2A, ENSG00000265460, RNU5B-1, RPL21P100, RNF31, RPS20, AL138895.1, ENSG00000235084, RUSF1, ENSG00000205534, ENSG00000253216, FAM199X, HCRT, MYD88, TRG-AS1, ENSG00000230310, TPK1, FTCD, ASPG, RPL31P50,
AC078789.1, MLXIP, ENSG00000267227, CNTNAP3C, BEX4, ZNF98, GLT8D1, RTTN, LINS1, S100A11, ENSG00000243328, ENSG00000272752, ZNF460, LBHD2, RNA5SP442, ENSG00000234927, AC005323.2, LONP1, AL357054.4, EMP1, ENSG00000253884, DEPP1, ENSG00000257331, AC092279.1, JAM3,
AL359715.3, ENSG00000239408, ENSG00000274775, RPF2, DOLK, GALNT16, XIAPP3, TAC1, ENSG00000224334, UTP18, ENSG00000213783, LARP6, ENSG00000259585, YKT6, SORCS3, LOC124900217, AL844908.1, NDUFS3, ZNF365, MHENCR, ENSG00000261094, ZNF334, LINC01287, ASB15-AS1, MICOS10-DT,
C5orf52, TLN2-AS2, SPCS1, ENSG00000211674, ENSG00000259285, BMPR1B, AL139317.3, LINC02641, SLC30A8, NUDT2, ARL5B, ENSG00000268804, AC127537.1, KLHDC4, ULK1, LOC102724135, RN7SL394P, CSRNP3, SNX1, LTBP3, AC016877.3, CERS2, COL25A1, PTPN18, BPHL,
SLC6A6, AC004233.2, NPC2, SPICE1, LINC02753, ENSG00000251254, TSPEAR-AS1, H2BC7, AP001005.3, KCNB2, LOC101929268, COL19A1, STRBP, FSAF1, AC019209.3, BMX, ATP8B1-AS1, RBMX, MAST3, OR4N2, GULP1, ENSG00000266647, AP006623.1, ZG16, RBBP8,
SYCE1, AC022364.1, RNA5SP222, SGK1, KLF17P2, ENSG00000280359, ATP2A1-AS1, ENSG00000256292, FGF1, ACTN1, RNA5SP48, ENSG00000249779, PNKD, ENSG00000230555, KIFAP3, ENSG00000234709, SMYD3, CSTB, SNX2, TIMCC, ENSG00000239985, AC092070.3, ENSG00000250529, DHRS7B, ENSG00000178130,
ENSG00000267174, RNU6-140P, THAP9, MTCYBP14, ATP6V1G1P2, AGGF1P8, CNIH3, C12orf60, ZNF829, HAPLN1, PRADC1, ENSG00000262560, ENSG00000236437, MSL3P1, SACS-AS1, SLC9A8, CCL19, CA11, KRTAP9-8, MIR4641, LINC01162, GLRA3, AC090360.1, NR1H2, TMEM229A,
NDUFA12, AL161747.2, KLK15, AC092069.1, COMMD6P1, TEAD4, LMTK2, ENSG00000225727, ENSG00000262855, ENSG00000238029, H2AC12, ENSG00000270469, VMA22, AC090286.1, RNU6-1040P, RPL11P4, SAMD15, FUS, BBOF1, PHACTR3-AS1, IRX6, TEDC1, AC073071.1, GUSBP12, CSTF2,
TSLIG1, AC021439.1, TMEM87B, RPL17P37, PFDN5, ENSG00000229106, UHMK1, RTBDN, ENSG00000270718, ACP5, CNOT1, OLMALINC, ERV3-1, ALDH16A1, ENSG00000264187, AC104794.4, VPS8, SF3B3, LOC780529, FAM99B, MALSU1, RFX7, CROCCP2, ENSG00000267173, MON1A,
ZNF473-AS1, CA13, RPL23AP94, AL713866.1, ENSG00000233723, ENSG00000249112, ENSG00000262408, ITGB3BP, LYSMD2, FEZF2, GPR35, CKS2, ENSG00000278969, OR2W1-AS1, AC078883.2, ZAP70, MYO15B, HMGCLL1, LINC01667, ATP6V0CP3, KCNJ18, ITPRIP, IL10RB, GPR146, LETMD1,
PIK3C2B, SLC44A3-AS1, DCXR, B3GALT6, GABRB1, LCAT, ENSG00000224358, MIR7-3HG, GET1, PARPBP, SLC19A2, PROP1, AC124319.2, EXOC4, SLC25A28, AC112484.1, RNU4-63P, AC009093.4, SNCG, NUDC, NKAPP1, UBA5, S100A14, SHISA8, PICALM,
RN7SL121P, RNU6-201P, ENSG00000234457, UBA2, PROSER2, EPHB6, AC008982.2, PLEKHO1, ENSG00000283352, ENSG00000268758, ENSG00000186184, TRPS1-AS1, TBXT, ENSG00000232912, RPS4XP16, ZNF486, LSP1P1, ALOX15, AC127522.1, AL591895.1, ENSG00000271657, MIR6832, H6PD, ENSG00000234043, ANKRD40,
LUM, NCK2, RNA5SP103, HELZ2, SGK2, RNVU1-15, AC087752.4, TPSB2, PTPN3, AL355376.1, CBX8, CALML4, ENSG00000230526, NKAIN4, ENTPD6, PSD3, LINC02008, ENSG00000259144, AP001160.2, IL1RAP, AC136424.2, ENSG00000279971, NRXN3, PRSS27, THBS4,
AC104564.5, RPS21, ENSG00000237398, SEMA3C, SNTB1, PALM2AKAP2-AS1, SIRPG-AS1, ZNF570, ADGRL3, CNTD1, ALG11, BAG3, ZNF652-AS1, RNU6-660P, RPL21P106, FDPS, LINC01916, AC005703.2, AC068790.9, ENSG00000226954, CCDC43, IFNL4P1, ENSG00000267519, DRC2, RBMXL1,
SCN1A, KAT5, ZNF20, LIMS1, TBC1D2, SNORD115-33, AC010336.2, MAPK4, MIR4432HG, RGS7, LFNG, SLC9A1, ENSG00000256963, ENSG00000271918, ENSG00000226520, DDX24, AC011445.2, FSIP2, LOC100421622, EPRS1, PMF1-BGLAP, ENSG00000213393, KHDC4, RAD18, POLR1E,
TGFBR3, CFAP43, CIMIP5, RNU1-38P, PAOX, ENSG00000272021, AC027682.6, LOC124902280, LOC105274304, ENSG00000260742, ENSG00000274468, STUM, ENSG00000279691, RNY4, DAPK1, SPEN-AS1, BBOX1-AS1, PARGP1, LOC100652967, ENSG00000218574, PSG8, NT5C3A, ENSG00000258128, HOXA13, ENSG00000250622,
PARP4, FMNL2, CFAP99, AC099567.1, GRM1, S100A7P1, MIR124-3, TM6SF2, ENSG00000249741, NEK11, MRGPRX10P, LOC105374768, ENSG00000223470, AC016027.3, INPP5J, TMEM170B, ATXN8OS, IFI44L, LOC124904631, MTATP6P24, VPS28, ARSJ, LOC124903523, GPRIN2, KIF20B,
ENSG00000238045, ENSG00000279425, NDUFV1, SLC26A4, CDC40, ENSG00000282912, ENSG00000263627, ENSG00000283554, AC011374.1, NUMA1-AS1, LINC00540, MID1, MIR6833, EGFLAM, NEURL4, PSD2-AS1, GRK5, MCEMP1, SNORD60, CD247, CDK8P1, ADAMTS1, ENSG00000280200, PLAAT5, RPS28,
OSBP2, RIIAD1, ADAM17, ENSG00000220986, AP005482.2, ENSG00000255581, AC104984.1, AC006157.1, ENSG00000244538, BAZ1A-AS1, B3GAT1-DT, E2F6, TSGA10, LINC02682, DPH3, RNU4-67P, POLR2J2, AL034550.1, AC024267.6, AC093620.1, ENSG00000253362, MRO, AC009403.2, BEST2, LINC01654,
ENSG00000214867, RNU6ATAC34P, CD8A, NDUFAB1P1, ENSG00000267741, MIR4665, SLC5A10, FERMT3, RNU6-1025P, CHMP2B, AC090826.2, NCDN, ENSG00000228917, ENSG00000221753, ESD, OR13D1, ENSG00000260984, GORAB-AS1, PPM1H, ZC3H18, ERICH6B, RNU6-886P, RNU6-229P, FAM9B, AC004775.1,
ENSG00000234279, HOMER2, ENSG00000266786, ASPNAT, TLCD4-RWDD3, CYP17A1, ENSG00000250656, UBE2A, ENSG00000278725, ENSG00000273571, SOX18, HLCS-AS1, AL589923.1, RPUSD2, LOC100421202, CCL28, ZNF585A, ENSG00000239809, ATP5MJ, MORF4L1, DCP2, SNAPC2, GRID2, ENSG00000222386, LOC100506224,
ZNF726, ENSG00000268892, USP33, HEXIM2, MIR95, IGFBP2, EFCAB10-AS1, FARSA, RNU1-151P, ENSG00000259589, RPL21P45, DEPDC1-AS1, SUPT6H, RN7SKP144, AC005776.2, ENSG00000243995, PPP2R5E, LOC124900421, NUP210P1, PKNOX1, CTH, LOXL2-AS1, SCARNA20, C1GALT1C1, ENSG00000229647,
CHERP, APOD, ENSG00000268643, GRTP1, AC092119.2, RPS7P1, ILRUN-AS1, SLC25A34, HOTAIR, ACBD3, LOC124906380, VPS26BP1, DHRS1, ENSG00000255427, ALDH1A3-AS1, RNU5E-7P, AC013356.3, HEY1, RALBP1, ARIH1, C1S, ENSG00000262294, LIMD1, NBR1, ENSG00000279724,
STK17B, LOC105376805, P2RY12, TBC1D10B, ENSG00000225356, SP8, SBF2, ITGA9-AS1, MRPL1, ENSG00000257252, FRG2GP, LOC100996660, TMEM141, ENSG00000259098, AL391497.1, ENSG00000236182, RNU6-841P, PCDHGB7, RPL27P6, RN7SKP153, ABHD18, AC099314.1, ENSG00000253633, ENSG00000228750, CELF6,
TAX1BP3, CCDC77, DDX60L, TNNT1, TMCO2, TGDS, SHMT2, USP2, ARHGEF11, TPM4, AC020658.5, ESCO1, ENSG00000213036, HES3, RPS2P10, CHRAC1, ENSG00000146147, DACH1, AL158055.1, LCA5L, TTLL4, FAM13A, DTD1, ENSG00000234356, VGLL3,
ENSG00000242324, SRCAP, MBL3P, RPL38, ENSG00000271664, ENSG00000250508, AC084809.1, ENSG00000233275, TRIM24, KIDINS220, AC104118.1, COL22A1, TMBIM6, OLIG1, AC091730.1, TARID, CNST, KMT2A, ECI2, CSNK1G2, LINC01730, ZNF341-AS1, LOC124904806, PCGEM1, AC011479.2,
MMD, ENSG00000238141, RNU6-8, AC009163.6, NLRP4, CYP2D8P, CCDC150, GBF1, ENSG00000214161, C11orf71, LINC01089, ENSG00000258590, ENSG00000257341, TEX41, PARK7P1, NDUFB4P8, DNAJB1, GEMIN2, OBSCN, AL121672.1, ZBBX, TRA2A, MIR31HG, TIAM1, UTS2,
PCDHA4, AC012363.1, LINC00973, ENSG00000260584, RCAN1, AL589642.2, CLCN6, AL360012.1, MTND5P22, UROS, TTC6, AL359182.1, ENSG00000258965, ENSG00000267583, ENSG00000231264, CXCR2, AC005779.2, ENSG00000235371, LINC01671, KNDC1, FBXO43, PARVA, PRKCH-AS1, FAS, LINC02282,
ENSG00000270780, AC017104.1, LINC01872, ABITRAM, ENSG00000240163, ENSG00000228776, RPS14, KIAA1143, AC090358.1, AL360268.1, ENSG00000214121, HDHD2, SIRT5, CALR, AC007285.2, MIR4512, CD37, ENSG00000226032, DDN, DYNLL2-DT, LINC00463, EMILIN2, RABL2B, PPP1R3B-AS1, ENSG00000238164,
AC018558.3, FBXL12, PPP6C, ART5, MKLN1, SLC7A5P1, AC084030.1, RN7SKP8, MIR5691, CLDN10, ENSG00000250099, ENSG00000259784, CAMK2B, AC055717.2, ENSG00000251279, ZNF81, SACK1H, MIR1245B, AC025257.1, SNTG2-AS1, ENSG00000258810, ENSG00000228335, KLF2, ENSG00000249345, AC007493.2,
SLC39A5, ENSG00000262587, PIANP, VWA5B1, ZNF304, CNR1, ENSG00000254497, ENSG00000236717, MIR548XHG, KRTAP12-1, ZFHX2, COL9A3, ERVFRD-1, RN7SL555P, SKOR1, CUZD1, RTN3, LOC124900264, FIBIN, SGTB, LOC100288590, RAB3GAP1, RN7SL300P, LCE1D, WDR20,
GALNT18-AS1, TMED7-TICAM2, MEGF11, ENSG00000266844, ENSG00000262681, SCNN1G, ENSG00000257489, LSM2, LOC105372143, AC024361.3, ZNF672, GUCY1A2, ENSG00000217643, GDAP2, TBC1D3JP, TNS1, RPSAP17, INPP1, SPRYD3, AC126755.3, NEMP2-DT, ZSCAN22, MCIDAS, ERCC4, GRIN2A,
ALDH8A1, ENSG00000230990, AC116312.1, JPH2, ENSG00000269107, Z98752.4, LOC124901405, ENSG00000206145, DNAAF5, HS3ST1, SMC2, TMEM232, SLC6A17, GALNT7, MIR4325, C11orf98, ANAPC4, SOAT1, USP40, TRBV21OR9-2, CBFA2T2, IGLV9-49, MIR6781, ENSG00000267220, RRAS,
NLRP3, ENSG00000261303, DLX1, LINC01359, LOC101928450, AC138393.3, FLOT1, LARP7P1, RPL7L1P21, RN7SL665P, SNX7, MTURN, RHPN1, USP38, NSL1, DCBLD1, BSND, ARHGAP44, AC092354.1, NDEL1, LOC102723878, TXLNGY, MIR1587, GNA14-AS1, ENSG00000233838,
RBM33, ENSG00000262420, SLC33A1, LACTB2-AS1, AL049629.1, KRT80, LDHA, CUEDC1, ATG5, PEX1, ENSG00000279641, MYBPC1, TBC1D25, SNED1, NT5E, NUDCD3, TBC1D19, ENSG00000250726, SPMAP2L, CHST15, ENSG00000272884, ST6GALNAC5, SYBU, MAU2, UNC5B-AS1,
P3H2, AC074212.1, LINC02421, SEMA6B, LINC01864, PIN1-DT, FXYD5, MAB21L3, DTNB, SPINT1, NOXO1, AC073333.1, ENSG00000212127, AC104794.5, MARS1, COX10-DT, RC3H1, FGF12-AS1, RPL4, H4C6, NDUFB8, POU2AF1, DEFB109F, DUSP7, PRR5L,
TMEM74B, JAKMIP1-DT, CDYL-AS1, ENSG00000236229, PSTK, CLIC4, AC090679.2, AL359091.5, PCDH19, AOAH-IT1, P2RY8, CTAGE12P, DHDH, FHIP2B, ENSG00000243609, AL109954.2, AKAP17A, GPHA2, HNRNPA1P34, PPP2R5D, AC025183.3, SPTBN2, ARL6IP5, CALU, MT-ND2,
RN7SL399P, AP2A1, DHTKD1, PDZRN4, HSF4, ROCK1, PEBP4, HCG22, SIX4, Z98259.1, AL132655.2, SERP1, MIR5000, HLA-C, PRPF39-DT, ENSG00000251552, YIF1B, KIF21B, RPP25, AZIN1, RPAIN, AC027763.2, TJP3, FLNC-AS1, UPK1B,
CENPV, AC099508.1, MIR638, GBA1LP, PEG10, TBX2, OSGIN1, ENSG00000230091, CNTN1, AL645941.1, AF064860.1, AL359636.1, TRAJ27, SRPRA, ENSG00000259171, HECTD3, ATP5PDP1, ANKRD52, SLC4A7, ZNF653, KRABD3, GOLGA6A, ENSG00000227934, DBI, TRAF7,
CDC123, ENSG00000259579, ARMCX5, LAMA5, SMC4, PPP5D1P, ENSG00000253341, ENSG00000225014, ITM2B, ICE1, ENSG00000225336, CTSD, INSR, ENSG00000256276, MOB3C, RPL27A, DNAJC28, ENSG00000226668, EPHA1, ERGIC2, HAO2, AC009509.2, LOC100420981, ENSG00000236869, ANGEL2,
RPS2P48, PATJ, RNF34, MYMX, TAF6, RN7SL817P, ENSG00000279244, TRCG1P, AL390294.1, AC079793.1, MIR6813, ZNF37A, IFI16, ENSG00000229334, ENSG00000261711, C19orf73, ENSG00000205579, HTATSF1, BUB3, FUZ, RAP1GAP, RPS5P2, ANKRD19P, NSD2, MECP2,
ENSG00000241621, MAGOHB, EZR-AS1, RNU6-199P, ZNF510, AC040914.1, ENSG00000237836, RBFOX3, RHBDD1, ENSG00000235411, ENSG00000225475, ENSG00000248121, AC019254.1, ENSG00000213455, ENSG00000265888, METAP1, AP001011.1, PTCHD4, ECSIT, CNOT9, GRTP1-AS1, ENTPD2, OMA1, HOXA7, EPPK1,
ENSG00000259496, TSR2, ENSG00000267376, UNKL-AS1, SCARNA21, DAO, TRMT9B, ASCL2, CYP27B1, TEX11, LIFR, VESTAR, NIPSNAP1, AP001266.1, ENSG00000177418, PLSCR4, HNRNPA1P49, ENSG00000255951, IGF2, HNRNPM, AC110921.1, ENSG00000213489, WDR45, MED7, EPS8L2,
CSH1, TIMM10, SYT2, IDNK, ENSG00000258033, MAP4K3-DT, AC092807.3, ENSG00000256566, H3C9P, ETV4, C5orf22, CRPPA, IGSF22, CAMK2N1, PPARD, HBQ1, ENSG00000236519, RN7SL371P, KLF14, ESR1, MCM6, POFUT3, PHLDB2, ENSG00000238755, PRMT8,
ENSG00000254105, SLC16A5, PCSK1, RNA5SP40, TRNAU1AP, BMP8B, FOXQ1, LINC01915, AC131211.1, CDC25C, TRIM14, CACNA2D2, DPH7, RAB14, DUSP19, ENSG00000234502, CELSR1, CBLN4, CMTM8, MTCO3P23, SNORA52, SEC14L1, ENSG00000276494, SPTLC1P1, CRNKL1,
SDAD1, ENSG00000233934, PCDH9-AS2, RPS28P8, ENSG00000258288, MIR4488, PDE6D, PTF1A, ENSG00000223741, RSKR, ENSG00000271853, LINC01470, SNORD101, ENSG00000257885, CYSLTR2, CNPY4, ECD, TRPC7-AS1, LDLRAD4, ZNF280C, CD81-AS1, RCSD1, MUC17, APELA, FGFBP2,
ENSG00000229609, RPS17P6, ENSG00000237264, STT3B, IARS1, AC127496.5, SLC38A1, EDRF1, GRHL2-DT, DDIT3, TSPAN32, AP1G2, AC022395.1, MANBAL, RLN3, KLHDC10, SYT17, AP003680.1, B3GALT2, NEGR1, MIR483, TRMT1L, RRM2B, ENSG00000268870, TNFRSF10A-DT,
LMNB1, ADCY3, ADARB1, KDM4D, ZKSCAN8, CYCS, GOSR2, PER3, PUS10, INSM1, ZDHHC13, DENND5B, KANSL1, PIWIL2, AQP4, ENSG00000236473, HYDIN, ENSG00000261245, TEX51, LOC124900437, ENSG00000232970, RN7SL220P, TSPY25P, SERTAD4, C3orf86P,
ENO1-AS1, RNU6-1280P, STOX2, PRMT7, PSME3IP1, MIR6867, PRG2, ENSG00000236208, LETR1, ENSG00000225066, LOC100128906, RNA5SP95, FAM193A, HSF2, MC1R, CCAR2, ENSG00000235636, AC106028.5, SPON1, NFE2L2, RHOA, DGKB, URAHP, GNMT, XYLT2,
RPS13, STON2, RNA5SP75, ENSG00000225446, LINC02040, IFNL4, ENSG00000226825, AF001550.1, KISS1, CDC42SE1, GYG1, SPIN3, ITGAM, CNKSR3, CA5BP1, SMPD2, ZFPM1, KCNH5, CFAP58-DT, ATP6V0D1, SLC25A5, RNU1-2, ENSG00000249669, ENSG00000233328, AC008781.3,
HS1BP3, RPL32P30, ENSG00000275675, ENSG00000228814, JPT2, AC007378.1, RNY1, FRG1BP, AC079949.1, MEPCE, NUCLEOLIN, ENSG00000219529, MTFR1L, CGN, TRIM13, FCRL3, SPATA18, KRT40, USP46, CD27, ENSG00000238048, AMACR, CSNK1D, CEP70, FAT2,
APH1B, GRID1, CHRDL2, UBALD2, DNAJC13, TFB1M, DYNC2LI1, ENSG00000239911, SVOPL, ATP6V1G1, ARL2BPP10, ENSG00000260057, ENSG00000272556, ENSG00000227212, LMTK3, ENSG00000263300, ATCAY, AC244453.2, ALKAL1, C1orf21-DT, SLC1A5, RPS14P10, TTBK2, ZNF691-DT, CFAP418,
LOC124902727, LINC03189, UBAP2L, HTR3D, INO80C, RPL24P8, NLGN4X, ENSG00000270849, ENSG00000258527, ENSG00000255085, C9orf47, OBI1-AS1, ENSG00000276570, KRTAP4-4, RPS20P33, ENSG00000223546, ENSG00000237379, AC025259.1, RBP7, MIR4273, SELENOT, INTU, LINC02108, ENSG00000272086, ENSG00000182257,
ENSG00000241859, SEC23A-AS1, AC062004.1, ENSG00000243479, MYBPC2, RNU6-732P, TUBE1, ENSG00000219881, CPN1, GIPC3, MIR1231, ENSG00000247317, VPS11, MIR4265, SLC9A7, ENSG00000224167, SLC37A2, CCZ1, AL109976.1, IGHVII-51-2, TELO2, BIRC7, ENSG00000279061, PSME2P5, MCUB,
ZNF818P, SRP14, LINC01816, IKBKB, HMGB2, CALM1, TMEM214, ENSG00000223475, ENSG00000235912, BRME1, ENSG00000256030, CCDC22, TMEM125, ENSG00000248878, TSLIG3B, DNAAF4-CCPG1, PRDX6, ANGPTL6, TSG101, LINC02391, ENSG00000254966, SAA2, SPRTN, ENSG00000235415, RNU6-919P,
AL021707.5, PIGS, RNF224, ENSG00000228215, AC008551.1, TRIM69, DCLRE1A, DCAF4, SNORA57, ENSG00000270896, PSAPL1, TBC1D30, REXO2, ZBTB3, MIR1260B, RPS15, IL17C, AC006450.2, API5, ENSG00000228085, SLC4A10, PNISR, TSPYL2, AL354811.1, PSMB1,
SNORD62A, ATP4A, DXO, ENSG00000261965, EGFR, SHOC2, ENSG00000196593, MTCO3P12, RASA3, KRT32, MAPK9, AL355483.2, ZNF503, BID, AC087721.1, ENSG00000237670, ENSG00000254953, LINC01145, CYB5R2, TBC1D9, ENSG00000272277, ENSG00000268995, RN7SKP196, RAB3A, EPHA5,
ENSG00000273341, SLC6A2, ZYG11B, RN7SL43P, ENSG00000250862, PELATON, RNU2-6P, ENSG00000249286, ENSG00000227911, TNIP1, ENSG00000273870, POT1, ENSG00000280061, AC022558.2, ZPLD2P, ARF1, TCP10L3, TMEFF1, RNU6-43P, ASMER1, PRSS36, FSIP1, ENSG00000224324, CALB1, ART3,
AL392086.1, LOC107985532, CLSPN-AS1, AGO1, LY6H, CCDC134, SSTR5, PRRG4, LOC100420569, MIR33B, DRD2, AFF1, RNU6-227P, LOC107985792, TMEM44, RAN, UPK1A, ENSG00000249312, FIBP, LINC02722, CST13P, AC125611.3, ZNRD2, RPL18, CLPS,
NUDT12, ENSG00000232229, OS9, H2AC25, FAM135B, ENSG00000248347, ENSG00000184188, ENSG00000243024, HSBP1, ENSG00000279758, SNORA53, MLX, ATG10, LAMP5-AS1, PPP1R14D, AREG, LINC00365, AL157834.1, DGCR6L, ENSG00000248114, SSC4D, MCMBP, RASL11A, NDC80, PI4KAP2,
CLDN19, LOC124908064, LOC107985535, LINC02987, AC009065.6, LCN8, MTUS1, DNM1, TOX-DT, ACOT12, PAGE1, NUFIP2, B4GALT7, MTMR9LP, ENSG00000218586, AL137802.2, TRAPPC2B, TRAJ6, RPL32P18, URGCP, TMEM43, DDX5, ENSG00000268543, SORD, ENSG00000225871,
LOC100422528, LOC122455340, LCLAT1, AP003068.1, PABPC4, SDHAF3, ENSG00000263126, TCTN2, MEX3B, PIGV, HTR2B, TCF7, EHBP1, AC009464.1, LINC02931, CNEP1R1, MRPL50, SNTB2, MTRR, AC009054.1, FRYL, TPD52L2, GABRR2, ENSG00000202360, ENSG00000240132,
ENSG00000282199, ENSG00000279908, ENSG00000253234, RNU5F-2P, BRIX1, ENSG00000227376, AL391095.3, ZNF737, AL136301.1, RPS17P3, AL049612.1, ENSG00000270708, AC018866.1, MIR4669, DPP10, IGLVIV-53, TAGAP-AS1, PIM3, RAB3B, B9D1, ENSG00000205622, SNHG1, ENSG00000224086, SNORA70, VCF2,
CHAD, ENSG00000272154, ENSG00000260702, ATF7IP2, ENSG00000227685, OR51Q1, PLXDC1, ESPNL, ENSG00000275634, LINC02997, MROH2B, ARHGAP26, ENSG00000215317, UQCRFS1-DT, ENSG00000270778, FOXS1, RPE, ENSG00000273340, CIRBP, ENSG00000226045, ENSG00000255198, RNU6-326P, ROR1, GET4, TGS1,
COX7B2, RBM48, CROCCP1, PYGO1, SNORD26, KLF4P1, RPL6P21, BRSK2, CD3E, PTPRM, AC121338.1, HDAC11, WFS1, RNF112, PAQR6, LOC105371022, AC074389.3, AC020978.4, AC006449.6, GLUD1P2, MLLT1, UBE2DNL, MRPS31P5, ENSG00000250309, LINC01638,
LHPP, GNA11, PRKAB2, CFAP144, LOC124900192, CTU2, LOC102724159, ENSG00000279135, RCL1, WIPF3, AC068205.1, AP004609.1, TWIST1, MIR1827, NGFR, KRT18P14, ENSG00000212789, BTBD3-AS1, ENSG00000260774, AL713965.1, ZFP14, ENSG00000255313, CCNK, YWHAH, NAP1L2,
UQCRBP2, SUPT7L, RTKN, ATP13A4, ZNF185, RNU2-2, Z98941.1, ENSG00000259774, SPATA32, NUPR1, LOC100421093, LINC02210, PRMT6, GCHFR, FAM242D, ENSG00000213032, CD300LB, MIR1322, DLX2, UQCC3, ABCA4, SHC4, TRAM1L1, PPP1R3A, OPN3,
ELAVL3, GAPDH, DYNLT2, ENSG00000204121, SEMA4G, RNU1-132P, RTN2, KDM6B, CCNYL7, ENSG00000249562, AC118755.1, WDR41, ADD2, NEK6, CBX3P10, ENSG00000242366, STXBP5L, AC096920.1, ENSG00000225413, FLJ16779, RAP2C-AS1, AC092611.2, MCHR1, LIFR-AS1, ENSG00000249743

Factor: MYCN (MYCN proto-oncogene, bHLH transcription factor)
